# sitosterolemia

Organism: Drosophila melanogaster
Source: Alliance of Genome Resources disease annotations
Evidence codes: IEA electronic annotation

An intestinal disease with autosomal recessive inheritance characterized by unrestricted intestinal absorption of both cholesterol and plant-derived cholesterol-like molecules resulting in xanthomas, arthralgia, premature atherosclerosis, and hemolytic anemia with stomatocytosis and macrothrombocytopenia.

Associated genes (2):
- CG31121 (uncharacterized protein): implicated via orthology, IEA based on ABCG8 (Hsa), Abcg8 (Mmu)
- CG11069 (uncharacterized protein): implicated via orthology, IEA based on Abcg5 (Rno); IEA based on ABCG5 (Hsa)

Identifier: DOID:0090019
Synonyms: phytosterolemia; plant sterol storage disease; pseudohomozygous familial hypercholesterolemia; STSL
Parent terms: is a autosomal recessive disease; is a intestinal disease; is a Hypercholesterolemia
Child terms with annotated genes: sitosterolemia 2 (1); sitosterolemia 1 (1)
